Subarachnoid Hemorrhage, Intracranial
Homo sapiens, DisGeNET, curated associations

UMLS: C0795688
Class: Pathologic Function

Associated genes (8):
- ADORA1 (adenosine A1 receptor): score 0.30; CTD; 1 papers
- CASP3 (caspase 3): score 0.30; CTD; 1 papers
- EDN1 (endothelin 1): score 0.30; CTD; 1 papers
- EDNRB (endothelin receptor type B): score 0.30; CTD; 1 papers
- NOS2 (nitric oxide synthase 2): score 0.30; CTD; 1 papers
- PPARG (peroxisome proliferator activated receptor gamma): score 0.30; CTD; 1 papers
- NTN1 (netrin 1): score 0.30; CTD; 1 papers
- UNC5B (unc-5 netrin receptor B): score 0.30; CTD; 1 papers
